Relations of Saccharomyces cerevisiae RPL32 in curated interaction databases, through Pathway Commons

RPL32 interacts with ACO1 (IntAct) [PMID 22034500]; ADH2 (IntAct) [PMID 22034500]; ADH3 (IntAct) [PMID 22034500]; BAT1 (IntAct) [PMID 22034500]; BAT2 (IntAct) [PMID 22034500]; DSN1 (BioGRID) [PMID 21107429]; ENO1 (IntAct) [PMID 22034500]; HEM1 (IntAct) [PMID 22034500]; HMG2 (BioGRID) [PMID 28077573]; IDH1 (IntAct) [PMID 22034500]; IDH2 (IntAct) [PMID 22034500]; LEU1 (IntAct) [PMID 22034500]; LSG1 (BioGRID) [PMID 12374754]; MDH1 (IntAct) [PMID 22034500]; MRM1 (IntAct) [PMID 22034500]; MRP1 (IntAct) [PMID 22034500]; MRPL15 (IntAct) [PMID 22034500]; MRPL17 (IntAct) [PMID 22034500]; MRPL23 (IntAct) [PMID 22034500]; MRPL28 (IntAct) [PMID 22034500]; MRPL3 (IntAct) [PMID 22034500]; MRPL35 (IntAct) [PMID 22034500]; MRPL49 (IntAct) [PMID 22034500]; MRPL51 (IntAct) [PMID 22034500]; MRPS35 (IntAct) [PMID 22034500].
RPL32 interacts with MRPS9 (IntAct) [PMID 22034500]; NAB2 (BioGRID) [PMID 19840948]; NAF1 (BioGRID) [PMID 15798213]; NOC4 (BioGRID) [PMID 29361028]; ORC1 (BioGRID) [PMID 20595233]; PGK1 (IntAct) [PMID 22034500]; RPF2 (IntAct/BioGRID) [PMID 21926967, 23788678]; RPL13A (IntAct) [PMID 22034500]; RPS5 (IntAct) [PMID 22034500]; RRP1 (BioGRID) [PMID 15100437]; SDH1 (IntAct) [PMID 22034500]; SSA2 (IntAct) [PMID 22034500]; TIF1 (IntAct) [PMID 22034500]; TOM1 (BioGRID) [PMID 27552055]; TPI1 (IntAct) [PMID 22034500]; URB1 (BioGRID) [PMID 15226434].
RPL32 is in a complex with RPL10 (IntAct) [PMID 14681455]; RPL23A (IntAct) [PMID 14681455]; RPL28 (IntAct) [PMID 14681455]; RPL29 (IntAct) [PMID 14681455]; RPL3 (IntAct) [PMID 14681455]; RPL30 (IntAct) [PMID 14681455]; RPL38 (IntAct) [PMID 14681455]; RPL39 (IntAct) [PMID 14681455]; RPL5 (IntAct) [PMID 14681455].